Relations of Homo sapiens TRIM17 in curated interaction databases, through Pathway Commons

TRIM17 interacts with AARSD1 (IntAct) [PMID 25036637]; APEX1 (BioGRID) [PMID 28986522]; BCL2A1 (BioGRID) [PMID 30042493]; CACYBP (IntAct) [PMID 25036637]; CAMK4 (BioGRID) [PMID 33961781]; HGS (IntAct/BioGRID) [PMID 26871637, 32296183]; HNRNPH1 (BioGRID) [PMID 26760575]; HSP90AA1 (BioGRID) [PMID 22939624]; HSP90AB1 (IntAct) [PMID 22939624]; LGALS3 (BioGRID) [PMID 27693506]; LGALS8 (BioGRID) [PMID 27693506]; LRSAM1 (IntAct/BioGRID) [PMID 22493164]; MEOX2 (BioGRID) [PMID 32296183]; MLF1 (IntAct) [PMID 25036637]; MNAT1 (IntAct/BioGRID) [PMID 22493164]; MTMR1 (BioGRID) [PMID 33961781]; NUDC (IntAct) [PMID 25036637]; NUDCD3 (IntAct) [PMID 25036637]; PTGES3L-AARSD1 (IntAct) [PMID 25036637]; SNX2 (IntAct/BioGRID) [PMID 28514442]; SUGT1 (IntAct) [PMID 25036637]; TRAF6 (IntAct/BioGRID) [PMID 22493164]; TRIM28 (BioGRID) [PMID 30042493]; TRIM39 (IntAct/BioGRID/HPRD) [PMID 16189514, 22493164, 25416956, 29892012, 31515488]; TRIM41 (IntAct/BioGRID) [PMID 22493164, 32296183].
TRIM17 interacts with TRIM44 (IntAct/BioGRID) [PMID 19358823, 28514442, 33961781]; UBC (BioGRID) [PMID 22493164]; UBE2D1 (IntAct/BioGRID) [PMID 19549727, 21143188, 22493164]; UBE2D2 (IntAct/BioGRID) [PMID 19549727, 21143188, 22493164]; UBE2D3 (IntAct/BioGRID) [PMID 19549727, 21143188]; UBE2D4 (IntAct/BioGRID) [PMID 19549727]; UBE2E1 (BioGRID) [PMID 21143188]; UBE2H (IntAct/BioGRID) [PMID 19549727]; UBE2N (BioGRID) [PMID 22493164]; UBE2W (IntAct/BioGRID) [PMID 19549727]; USP15 (BioGRID) [PMID 23105109]; VDAC3 (BioGRID) [PMID 31536960]; ZWINT (BioGRID) [PMID 22023800].